negative regulation of phospholipase C/protein kinase C signal transduction
Bos taurus, Gene Ontology annotations

Any process that stops, prevents or reduces the frequency, rate or extent of phospholipase C/protein kinase C signal transduction.

Identifier: GO:0160195
Synonyms: negative regulation of PLC/PKC signal transduction
Parent terms: is a negative regulation of intracellular signal transduction
Regulates: negatively regulates phospholipase C/protein kinase C signal transduction
Aspect: biological process
Evidence codes: IEA electronic annotation

Genes annotated directly (3):
- DGKD (diacylglycerol kinase delta): involved in, IEA
- DGKG (diacylglycerol kinase gamma): involved in, IEA
- EDN1 (endothelin 1): involved in, IEA
